# Adult-onset dystonia-parkinsonism ORPHA:199351

Organism: Homo sapiens
Source: Enrichr library Orphanet Augmented 2021
Set type: genes associated with a disease
Resource: http://www.orphadata.org/

Genes (101):
- SEC31B (SEC31 homolog B, COPII component)
- MYO15B (myosin XVB)
- PPP6R2 (protein phosphatase 6 regulatory subunit 2)
- ACAP3 (ArfGAP with coiled-coil, ankyrin repeat and PH domains 3)
- GIGYF1 (GRB10 interacting GYF protein 1)
- CLASRP (CLK4 associating serine/arginine rich protein)
- DMAP1 (DNA methyltransferase 1 associated protein 1)
- D2HGDH (D-2-hydroxyglutarate dehydrogenase)
- SAP25 (Sin3A associated protein 25)
- ZNF76 (zinc finger protein 76)
- ANAPC2 (anaphase promoting complex subunit 2)
- SUN2 (Sad1 and UNC84 domain containing 2)
- SBF1 (SET binding factor 1)
- WASH2P (WASP family homolog 2, pseudogene)
- TNK2 (tyrosine kinase non receptor 2)
- AP000347
- PLA2G6 (phospholipase A2 group VI)
- AP1G2 (adaptor related protein complex 1 subunit gamma 2)
- SGSM3 (small G protein signaling modulator 3)
- ZNF692 (zinc finger protein 692)
- CROCC (ciliary rootlet coiled-coil, rootletin)
- WASH7P (WASP family homolog 7, pseudogene)
- SPPL2B (signal peptide peptidase like 2B)
- NISCH (nischarin)
- ATG2A (autophagy related 2A)
- MAN2C1 (mannosidase alpha class 2C member 1)
- CSAD (cysteine sulfinic acid decarboxylase)
- EZH1 (enhancer of zeste 1 polycomb repressive complex 2 subunit)
- PPIL2 (peptidylprolyl isomerase like 2)
- CPT1B (carnitine palmitoyltransferase 1B)
- NUMA1 (nuclear mitotic apparatus protein 1)
- LENG8 (leukocyte receptor cluster member 8)
- TSC2 (TSC complex subunit 2)
- SNRNP70 (small nuclear ribonucleoprotein U1 subunit 70)
- FAM193B (family with sequence similarity 193 member B)
- HDAC10 (histone deacetylase 10)
- HEXD (hexosaminidase D)
- TECPR1 (tectonin beta-propeller repeat containing 1)
- MAPK8IP3 (mitogen-activated protein kinase 8 interacting protein 3)
- ZNF335 (zinc finger protein 335)
- ZBTB48 (zinc finger and BTB domain containing 48)
- ZNF862 (zinc finger protein 862)
- AKAP8L (A-kinase anchoring protein 8 like)
- NEURL4 (neuralized E3 ubiquitin protein ligase 4)
- FHIP1B (FHF complex subunit HOOK interacting protein 1B)
- DENND4B (DENN domain containing 4B)
- MAU2 (MAU2 sister chromatid cohesion factor)
- AC093838
- TEPSIN (TEPSIN adaptor related protein complex 4 accessory protein)
- PCED1A (PC-esterase domain containing 1A)
- GAK (cyclin G associated kinase)
- SGSM2 (small G protein signaling modulator 2)
- WASH6P (WASP family homolog 6, pseudogene)
- ATG16L2 (autophagy related 16 like 2)
- KIFC2 (kinesin family member C2)
- ABCA2 (ATP binding cassette subfamily A member 2)
- ABCA7 (ATP binding cassette subfamily A member 7)
- TMEM175 (transmembrane protein 175)
- PAN2 (poly(A) specific ribonuclease subunit PAN2)
- PLA2G4B (phospholipase A2 group IVB)
- FCSK (fucose kinase)
- ENGASE (endo-beta-N-acetylglucosaminidase)
- TYK2 (tyrosine kinase 2)
- MLLT6 (MLLT6, PHD finger containing)
- LRCH4 (leucine rich repeats and calponin homology domain containing 4)
- KMT2B (lysine methyltransferase 2B)
- SH2B1 (SH2B adaptor protein 1)
- TTLL3 (tubulin tyrosine ligase like 3)
- APBB3 (amyloid beta precursor protein binding family B member 3)
- WDTC1 (WD and tetratricopeptide repeats 1)
- TAFAZZIN (tafazzin, phospholipid-lysophospholipid transacylase)
- MZF1 (myeloid zinc finger 1)
- TAF1C (TATA-box binding protein associated factor, RNA polymerase I subunit C)
- CRTC1 (CREB regulated transcription coactivator 1)
- FHIP2B (FHF complex subunit HOOK interacting protein 2B)
- RALGDS (ral guanine nucleotide dissociation stimulator)
- GGA1 (golgi associated, gamma adaptin ear containing, ARF binding protein 1)
- CDK5RAP3 (CDK5 regulatory subunit associated protein 3)
- DNHD1 (dynein heavy chain domain 1)
- TMEM259 (transmembrane protein 259)
- DNAH1 (dynein axonemal heavy chain 1)
- ZNF276 (zinc finger protein 276)
- CHKB (choline kinase beta)
- MIB2 (MIB E3 ubiquitin protein ligase 2)
- YJU2B (YJU2 splicing factor homolog B)
- TMEM94 (transmembrane protein 94)
- ANKZF1 (ankyrin repeat and zinc finger peptidyl tRNA hydrolase 1)
- ZSWIM8 (zinc finger SWIM-type containing 8)
- PILRB (paired immunoglobin like type 2 receptor beta)
- CABIN1 (calcineurin binding protein 1)
- ACBD4 (acyl-CoA binding domain containing 4)
- FAM53B (family with sequence similarity 53 member B)
- PNPLA7 (patatin like domain 7, lysophospholipase)
- ARHGAP33 (Rho GTPase activating protein 33)
- TUBGCP6 (tubulin gamma complex component 6)
- GLI4 (GLI family zinc finger 4)
- CYP2D6 (cytochrome P450 family 2 subfamily D member 6 (gene/pseudogene))
- TBC1D17 (TBC1 domain family member 17)
- USP20 (ubiquitin specific peptidase 20)
- GRK2 (G protein-coupled receptor kinase 2)
- CUL9 (cullin 9)
